Organism: Xenopus tropicalis
Source: Gene Ontology annotations
Aspect: biological process
Evidence codes: IBA biological aspect of ancestor

Genes annotated directly (1):
- cep290 (centrosomal protein 290): involved in, IBA

GO term: ciliary transition zone assembly
The aggregation, arrangement and bonding together of a set of components to form a ciliary transition zone.
Identifier: GO:1905349
Synonyms: cilial transition zone assembly; cilial transition zone formation; ciliary transition zone formation; cilium transition zone assembly; cilium transition zone formation
Parent terms: is a cellular component assembly; part of cilium assembly
